# TAS2R10 IDG GPCR ARCHS4 coexpression

Organism: Homo sapiens
Source: Enrichr library ARCHS4 IDG Coexp
Set type: genes whose expression correlates most with the named gene across public RNA-seq samples
Resource: http://amp.pharm.mssm.edu/archs4

Genes (299):
CSNK1A1, PRSS45P, RP11-1070A24.1, POGZ, DYRK4, FTLP3, RP11-5A11.1, PRSS46P, RPL7AP6, RP11-18B3.3, RP11-280O24.3, BARD1, CR848007.2, FRRS1L, RP11-460G11.2, GCNT4, ADAM10, TMEM236, FMO4, MEIS1, PRPF39, ZNF773, RP11-562I5.1, OR2L13, ENPP2,
RP11-537I16.2, TVP23B, EDIL3, SLC68A2P, TCF12, RP11-367O10.1, RP11-168A11.4, ZNF271P, RO60, ZDHHC2, SLC30A4, TRMT61B, SCG3, TRAM1L1, PLCXD3, RP11-320L11.2, GPR63, BAG4, RP11-548H18.2, ERLN, MANEA, TSPYL1, ALG10, PRSS54, ZNF611,
TAS2R30, MTCO3P13, ZNF606, RP11-486B10.4, TMEM126B, RNF19BPY, PMS2P9, TM4SF4, C16orf96, CSMD3, DNAJC3, GABRB3, RP11-722G7.1, RP1-131F15.2, NAA20, ZNF443, AC064850.4, DIO3, OTUD7A, TMEM37, F2RL2, ACER3, SINHCAFP1, RP3-525L6.2, ZNF91,
AC011330.5, RP11-141C7.2, ABCA5, RP4-740C4.5, ERO1B, HAUS1P3, RPL21P32, RP11-537E18.1, RP11-740N7.4, GS1-124K5.2, CRISPLD1, RP11-108A14.2, UBA6, INO80D, MARVELD2, ZNRF3, ANKFN1, JAG1, FAM218A, RP11-793H13.12, RP11-346C16.1, PCDHGB2, RP1L1, ZNF518A, CADPS,
FZD3, KCNMB2, ZNF730, SCG5, SAR1B, VPS13C, RAB3D, TRIM49D2, TFPI, CTC-471J1.10, DEPDC5, KCNT2, CARD8, RP11-1070B7.1, SYCP3, RNF217, MTND2P32, FAP, ZNF33A, SEC63P1, FAM86HP, HLA-DQB2, LYSMD1, NUP210P3, DHX9P1,
GCM2, BMP5, RP11-114M5.3, MOB1B, ZNF93, TTR, ENPP7P1, PON2, CEP170P1, EPHB1, SLC30A7, RP11-278L15.6, LARGE1, ZKSCAN1, OLIG3, PLET1, ENPP1, RP11-119H12.3, CENPI, CDC42BPA, SEC22B, RP13-210D15.8, KRTAP5-11, AC011155.1, FGF12,
BACE1, TLK1, ABHD15, BRCC3P1, PCSK2, PHACTR2, ZNF141, RPL9P2, TRMT2B, RP11-211A18.2, ISL1, RPL29P2, WSB1, WBP11P1, RFESD, SAMD8, DNAJC24, ETV1, RP11-460N11.2, RP11-478C6.5, AKR1B1P1, CNOT9, ACVR1C, ZFP2, HS6ST2,
SUMO2P14, FBXO44, UBE2FP3, FTO, CEP162, NPIPA2, IFT70A, FAM199X, KCNK16, VSX1, USP2, CTAGE14P, RP11-598P20.3, SRRM1, SSR1, ZNF624, CHORDC2P, RP3-412A9.12, SINHCAFP2, RP11-288H12.3, HS3ST3B1, FAM227B, SAXO4, AASS, RPSAP16,
RP11-170N16.2, LARP4B, PLA2G4C, GMPSP1, ZNF292, RP11-10K17.3, RP11-342L8.2, ZNF572, FAM171B, GPR22, RP11-175E9.2, SC5D, ZDHHC23, PPP1CB, TXNP4, POU5F2, GCNT1P1, BORCS7-ASMT, RNASEH1, AC092881.1, NBPF25P, DAAM1, ICE2, RIN2, SIKE1,
FBXO36, ZNF799, TBC1D32, NKPD1, RP1-102G20.2, BNIP3P13, FXNP2, RP11-192M23.1, RP11-329A14.2, KRABD5, GCG, AC092569.2, ZNF235, PKD2, RFTN2, PHB1P12, DCC, CCDC7, ZNF260, FNDC3A, LRRTM3, NEK1, AC023271.1, AC006153.3, RFX3,
RAP2B, FBXO21, VCPIP1, RP11-439M15.1, POPDC3, USP47, ZNF891, PCDHB12, STXBP4, RICTOR, MCM10, MAPK1IP1L, MARCKS, RPL17P40, WRN, ZBTB25, ERCC4, GLB1L3, MTRF1, TMED4, ARHGAP12, TMA16P2, ST6GALNAC3, RPL7AP60, RAP1AP,
SCGN, ZNF670, JKAMP, GET1, SYNJ2BP, RSPRY1, TMED8, RASAL2, PDS5B, RP4-635E18.9, NUFIP1P1, C18orf54, LAMP2, VN1R42P, AC010091.1, AC069213.4, CHAF1B, ZNF718, KLHL2P1, BAZ2B, STRN3, ONECUT2, HMGCLL1, OSTCP8
